Organism: Homo sapiens
Source: Enrichr library Rummagene signatures
Set type: gene sets mined from supplementary tables of open-access papers
Resource: https://rummagene.com/

Labelled up (996):
ABCF1, ABCG2, ABHD11, ABRACL, ABT1, ACO2, ACOT7, ACOXL, ACTB, ACTG1, ACTN1, ACY3, ADA, ADGRA3, ADRB2, ADRM1, ADSL, AGMAT, AGTRAP, AHSA1, AIFM2, AIMP2, AKAP8, AKT1S1, ALDH1B1,
ALDOA, ALG1, ALG14, ALG1L2, ALG3, ALYREF, AMIGO3, AMPH, ANKRD39, APBA2, APEX1, APLN, APRT, AQP3, ARAF, ARHGAP11A, ARHGAP6, ARHGDIA, ARHGDIB, ARID5A, ARL4A, ARL6IP1, ARMC5, ARMC6, ARPC1B,
ARRDC4, ARSB, ASXL3, ATAD3A, ATAD3B, ATAD3C, ATF5, ATP5F1D, ATP5F1E, ATP5F1EP2, ATP5MC1, ATP5MC3, ATP5ME, ATP5MF, ATP5MJ, ATP5MK, ATP5PF, ATP6V1F, ATXN7L2, AURKA, AURKAIP1, AURKB, AUTS2, AVEN, AVPR2,
B9D2, BAG1, BANF1, BCL2L1, BEST3, BHLHE22, BIRC5, BLVRA, BNIP1, BOLA2, BOLA2B, BOLA3, BOP1, BRD9, BRIX1, BRMS1, BUB1, BUB1B, BUD23, BYSL, C1QBP, C3AR1, CALM2, CARD9, CBLN2,
CBR3, CBX3, CCDC107, CCDC12, CCDC124, CCDC167, CCDC61, CCDC86, CCL4, CCL4L1, CCL4L2, CCNA2, CCNB1, CCNB2, CCND2, CCNF, CCR1, CCT2, CCT3, CCT4, CCT5, CCT7, CD200R1, CD200R1L, CD320,
CD52, CDC123, CDC20, CDCA2, CDCA3, CDCA8, CDKN3, CENPA, CENPF, CENPW, CFAP298, CFL1, CGN, CHCHD10, CHCHD4, CHCHD6, CHID1, CHMP4B, CHMP4BP1, CHMP6, CHN1, CISD3, CKS2, CLN3, CLUH,
COA4, COA6, COMMD9, COPRS, COPS9, COQ3, CORO1A, COTL1, COX17, COX5B, COX6B1, COX7B, COX7C, COXFA4, CRYBB1, CSE1L, CSK, CSPG5, CSTB, CTPS1, CTRL, CTU2, CX3CR1, CXCL10, CXCL12,
CXCL13, CXCR3, CXCR4, CYC1, CYP26A1, CYP2C18, CYP2C19, CYP2C9, CYRIB, DCAF4, DCAF4L1, DCAF4L2, DCTN3, DCTPP1, DDIT4L, DDN, DDX10, DDX28, DDX39A, DDX51, DDX54, DECR2, DEPP1, DHCR24, DHCR7,
DHODH, DHRSX, DHX30, DHX37, DHX9, DIPK1B, DLGAP5, DNAAF5, DNAJC17, DNAJC2, DNLZ, DNPEP, DNPH1, DNTTIP2, DOHH, DOLK, DPCD, DPH2, DPP3, DUS3L, DUSP1, DUSP2, DUSP23, DYNLL1, E2F8,
EBNA1BP2, EBPL, ECSIT, EEF1AKMT4, EEF1E1, EEF2KMT, EFTUD2, EGR1, EIF2B3, EIF3B, EIF3I, EIF4A1, EIF5A, EIF5AL1, EIF6, ELAC2, ELOB, ELOF1, ELOVL1, EMC10, ENC1, ENDOG, ENO1, EPOP, EPS15L1,
ERH, ERMN, ESRRA, ETS1, EXOSC10, EXOSC4, F2RL3, FABP5, FABP5P3, FAH, FAIM, FAM162A, FAM174C, FAM216A, FAM86B1, FAM86B2, FARSA, FASN, FASTKD4, FBL, FBXL12, FDFT1, FDX2, FDXACB1, FERMT1,
FIS1, FJX1, FKBP4, FOS, FOXM1, FPGS, FRMD3, FTL, FTSJ3, FUNDC2, GABPB1, GADD45B, GADD45GIP1, GALNT18, GAPDH, GAR1, GARIN2, GBE1, GBP1, GBP2, GBP3, GCSH, GDAP1, GEMIN4, GEMIN5,
GET3, GFM1, GJA1, GLRX5, GLYCTK, GNL2, GNL3, GNPDA1, GPATCH3, GPATCH4, GPI, GPS1, GPX1, GRAP, GRAPL, GRHL3, GRWD1, GSS, GSTO1, GSTP1, GTF3C2, GTF3C6, GTPBP4, GTPBP6, GTPBP8,
GTSE1, H1-2, H2AX, HAUS7, HCFC1, HDGF, HDHD5, HEATR3, HEMGN, HES1, HES6, HGH1, HMBS, HMGA1, HMGB3, HMGN2, HMMR, HMOX1, HNRNPA1, HNRNPA1L2, HNRNPA1L3, HNRNPA2B1, HNRNPAB, HNRNPD, HNRNPDL,
HNRNPL, HNRNPR, HPCAL4, HPDL, HPRT1, HRAS, HS6ST1, HSD11B2, HSD17B10, HSP90AA1, HSP90AA4P, HSP90AB1, HSP90AB3P, HSPA1B, HSPA8, HSPB1, HSPBP1, HSPE1, HSPH1, HYAL2, ICOSLG, ID1, ID2, ID3, IDH3B,
IER5L, IFI30, IFI44, IFRD2, IGFBP3, ILF2, IMP4, IMPDH2, INAFM2, INO80B, INO80C, IPO4, ISOC2, ITPA, JAM3, JCHAIN, JMJD4, JPT1, JUNB, KAT2A, KAT5, KCNH4, KIF18B, KIF20A, KIF23,
KIFC3, KLF16, KNSTRN, KPNA2, KPNA3, KPTN, KRT10, KRT15, LAGE3, LARS2, LDHA, LDLR, LDLRAD3, LENG1, LEO1, LGI2, LHFPL2, LIME1, LPCAT1, LPXN, LRFN1, LRFN4, LRP8, LRRC14B, LRWD1,
LSM2, LSM7, LTV1, LYAR, LYRM4, MAD1L1, MAGI2, MAL, MAP2K7, MAZ, MBD3, MCM5, MCRIP2, MCRS1, MDH2, MECR, MED11, MED26, MED27, MEMO1, MEPCE, MESP1, METAP1D, METRNL, METTL1,
METTL25, MFNG, MFSD2A, MGLL, MGST2, MICAL2, MICOS10, MICOS13, MIDN, MIF, MIX23, MLF2, MLKL, MPDU1, MPHOSPH10, MPHOSPH6, MREG, MRM3, MRPL11, MRPL12, MRPL14, MRPL15, MRPL20, MRPL23, MRPL27,
MRPL36, MRPL38, MRPL4, MRPL47, MRPL51, MRPL52, MRPL53, MRPL54, MRPL58, MRPL9, MRPS12, MRPS15, MRPS18C, MRPS2, MRPS23, MRPS24, MRPS26, MRPS6, MRPS7, MRPS9, MRTO4, MSRA, MT1X, MT2A, MTA2,
MTCH2, MTCL1, MTFR2, MTX1, MX1, MX2, MYBBP1A, MYLK2, MYO7A, NAA10, NAA38, NAGPA, NCAPH, NCLN, NDUFA1, NDUFA12, NDUFA13, NDUFA2, NDUFA3, NDUFA6, NDUFA8, NDUFAB1, NDUFAF8, NDUFB1, NDUFB10,
NDUFB11, NDUFB2, NDUFB3, NDUFB4, NDUFB7, NDUFB9, NDUFC2, NDUFC2-KCTD14, NDUFS3, NDUFS5, NDUFS6, NDUFS8, NDUFV2, NEDD8, NEK2, NELFE, NEURL1, NFKBID, NGDN, NHEJ1, NHP2, NIP7, NKD2, NMB, NME1,
NME1-NME2, NME2, NME2P1, NOC2L, NOC4L, NOL11, NOL6, NOP14, NOP16, NOP2, NOP56, NOP58, NOSIP, NPM3, NR2C2AP, NRROS, NSDHL, NSFL1C, NSUN5, NSUN5P2, NTMT1, NUBP1, NUBPL, NUCLEOLIN, NUDC,
NUDT15, NUDT8, NUF2, NUFIP1, NUP205, NUP35, NUP93, NUTF2, ODC1, OGFOD3, OTUB1, PA2G4, PAFAH1B3, PAK1IP1, PAK4, PARPBP, PBK, PCBD1, PCBP1, PCDHGC3, PCP4, PDCD1, PDCD11, PDCD2L, PDCD5,
PDCL3, PDHB, PDRG1, PDSS1, PEMT, PEPD, PES1, PET100, PET117, PFAS, PFDN6, PFKM, PFN1, PGAM5, PHB1, PIF1, PIGW, PIK3AP1, PIM1, PIM3, PIN1, PIN4, PINX1, PISD, PITPNC1,
PITPNM2, PITX1, PKM, PLD6, PLK1, PLK2, PMF1, PMF1-BGLAP, PNO1, PNP, PNPT1, PODXL2, POLE4, POLR1C, POLR1G, POLR2C, POLR2F, POLR2I, POLR2K, POLR2L, POLR3G, POLR3H, POLR3K, POP7, PPAN,
PPAN-P2RY11, PPIF, PPIL1, PPP1R14B, PPP2R1A, PPP2R1B, PPRC1, PQBP1, PRDX1, PRELID1, PRKAR1B, PRMT1, PRMT5, PRMT6, PRPF31, PRR33, PSMA3, PSMA7, PSMB1, PSMB2, PSMB3, PSMB5, PSMB6, PSMC1, PSMC3,
PSMC4, PSMC5, PSMD1, PSMD11, PSMD13, PSMD14, PSMD2, PSMD3, PSMD4, PSMD8, PSME2, PSPC1, PSRC1, PTBP2, PTGER4, PTGES2, PTMA, PTMS, PTPA, PTPN7, PTRH1, PTRHD1, PTS, PTTG1, PTTG2,
PTTG3P, PUF60, PUM3, PUS1, PVALB, PWP1, PWP2, PYCR3, PYGL, QDPR, RAB36, RAB5IF, RABEP2, RABEPK, RACGAP1, RAN, RANBP1, RANGAP1, RANGRF, RASD1, RASSF2, RASSF4, RBM19, RBM28, RBM3,
RBX1, RCC1L, RELT, REPIN1, RGCC, RGL1, RGS1, RGS2, RHOB, RIOK1, RND1, RND3, RNF126, RNF25, RNF26, RNH1, ROMO1, RPL22L1, RPL27, RPP21, RPP40, RPS29, RPS6KA4, RPUSD1, RPUSD4,
RRP1, RRP12, RRP15, RRP7A, RRP7BP, RRP9, RRS1, RTCB, RTEL1, RTN4IP1, RUMY1, RUMY2, RUMY3, RUMY4, RUSC2, RUVBL1, RUVBL2, S100A11, SACK1D, SAMD11, SAP30, SAPCD2, SARS2, SART1, SASH3,
SCARB1, SCFD2, SCNN1G, SCO2, SDC1, SDC2, SDHB, SECTM1, SELENOW, SEM1, SEMA6D, SERHL, SERHL2, SERTAD1, SETMAR, SF3B3, SF3B4, SGF29, SGK1, SGO2, SH3BP5, SH3TC1, SHISA3, SHLD3, SHPK,
SIK1, SLC12A7, SLC19A1, SLC25A13, SLC25A33, SLC25A39, SLC25A5, SLC27A4, SLC38A5, SLC39A4, SLC43A2, SLC4A11, SLC5A6, SLC6A6, SLIRP, SLX9, SMARCB1, SMTN, SMYD2, SMYD5, SNAPC5, SNCAIP, SNRNP25, SNRNP35, SNRPA,
SNRPB, SNRPB2, SNRPC, SNRPD1, SNRPD2, SNRPE, SNRPF, SNRPG, SNRPGP15, SOD1, SPAG5, SPAG7, SPATA13, SPC25, SPNS2, SPOUT1, SPR, SQLE, SRM, SRRT, SRSF2, SRSF3, SRSF7, SSBP1, SSNA1,
ST6GALNAC4, STAP2, STEAP3, STIP1, STK11IP, STON2, SUMO3, SURF2, SVBP, SWSAP1, SYCP3, SYNPO2L, TAF6L, TAGLN2, TANGO6, TBCB, TBL3, TCOF1, TCP1, TEN1, TEX14, TFB2M, TFRC, THOC6, THOP1,
TIMM10, TIMM13, TIMM22, TIMM23, TIMM23B, TIMM50, TIMM8B, TKT, TLNRD1, TMC5, TMED1, TMEM102, TMEM126A, TMEM132E, TMEM160, TMEM200A, TMEM201, TMEM255B, TMPRSS2, TMSB10, TNFRSF13B, TNFRSF1A, TNFRSF1B, TNFRSF8, TOE1,
TOMM22, TOMM40, TOMM5, TOMM6, TPI1, TPST1, TPST2, TPX2, TRAF4, TRAP1, TRAPPC2L, TRIM28, TRIM47, TRIP13, TRMT1, TRMT10C, TRMT61A, TRMU, TROAP, TRPV3, TRUB2, TSLIG3B, TSPAN18, TSR1, TSR3,
TTC27, TTC5, TTK, TTLL12, TUBA1B, TUBA1C, TUBA4A, TUBB, TUBB2A, TUBB4B, TUFM, TUSC2, TWNK, TXN, TXNDC17, TYRO3, U2AF2, UBAP2L, UBE2C, UBE2J2, UBE2S, UBIAD1, UBL5, UQCC4, UQCC5,
UQCR10, UQCR11, UQCRC1, UQCRFS1, UQCRFS1P1, USE1, USP5, UTP11, UTP14A, UTP14C, UTP15, UTP20, UTP4, VARS1, VDAC3, VIL1, WARS2, WDR4, WDR46, WDR62, WDR74, WDR77, WNK2, WNT5A, WNT5B,
XXYLT1, YARS2, YBX1, YJU2, YRDC, ZC3HC1, ZNF296, ZNF35, ZNF414, ZNF511, ZNF593, ZNF628, ZNF653, ZNF784, ZNHIT2, ZNRD2, ZPR1, ZSCAN5A, ZSCAN5B, ZSCAN5C, ZSCAN5DP

Gene set: PMC9998874-41467 2023 37013 MOESM5 ESM.xlsx-up-Gene Id
Study: PMC9998874
